GO term: cytochrome-b5 reductase activity, acting on NAD(P)H
Species: Macaca mulatta
Database: Gene Ontology annotations
Description: Catalysis of the reaction: 2 Fe(III)-[cytochrome b5] + NAD(P)H = 2 Fe(II)-[cytochrome b5] + NAD(P)+ + H+.
Identifier: GO:0004128
Parent terms: is a oxidoreductase activity, acting on NAD(P)H, heme protein as acceptor
Child terms with annotated genes: cytochrome-b5 reductase activity, acting on NADH (5)
Aspect: molecular function
Evidence codes: IBA biological aspect of ancestor; IEA electronic annotation

Genes annotated directly (4):
- CYB5R1 (cytochrome b5 reductase 1): enables, IBA
- CYB5R2 (cytochrome b5 reductase 2): enables, IEA; IBA
- CYB5R3 (cytochrome b5 reductase 3): enables, IEA; IBA
- CYB5R4 (cytochrome b5 reductase 4): enables, IEA; IBA

Further genes annotated to more specific terms (1):
CYB5R5
